increased protein phosphorylation during cellular response to rapamycin
Schizosaccharomyces pombe, PomBase single-locus phenotype annotations

A cellular process phenotype observed in the vegetative growth phase of the life cycle in which the phosphorylation of one or more specific proteins, or of specific protein sites, occurs to a greater extent than normal during a cellular response to rapamycin.

Identifier: FYPO:0004949
Synonyms: increased protein phosphorylation during cellular response to rapamycin during vegetative growth
Parent terms: is a increased protein phosphorylation during vegetative growth

Genes whose perturbation gives this phenotype (2):
- fkh1 (FKBP-type peptidyl-prolyl cis-trans isomerase Fkh1): fkh1delta (deletion, Western blot assay) PMID:25814783
- tor2 (TORC1 serine/threonine protein kinase Tor2): tor2-S1837E (amino_acid_mutation, Not assayed or wild type, Western blot assay) PMID:22976295; tor2-S1837E (amino_acid_mutation, Not assayed or wild type, Western blot assay) PMID:25814783
